Organism: Homo sapiens
Source: DSigDB
Evidence: ChEMBL activity

Targets (1):
- MAPK1 (mitogen-activated protein kinase 1): Potency 25118.9 nM

Compound: zalcitabine
